Gene list: CALU-6
Species: Homo sapiens
Database: Harmonizome dataset COSMIC Cell Line Gene Mutation Profiles
Set type: cell line
Association: gene-cell line associations by mutation of gene in cell line
Measurement: gene mutation by data aggregation

Genes (289):
CNTN6, GOLGA6C, FZR1, WDR3, SEMA3E, PLXNB2, GPN1, ZFYVE9, SEC14L5, PREX2, TMEM87B, LRP8, VPS37A, PARP15, ROMO1, ZSCAN1, KCTD8, TNNT2, SERPINB2, FREM2, GPR52, ARHGAP19, ARHGAP30, HSPBAP1, BRCA2,
OTUD4P1, SMC5, COPB2, NEK11, PCMTD2, PPRC1, TSKS, KCNC4, NIN, CDC27, CLDN8, NPAT, KCNJ12, MUC4, AGK, ZNF248, SYCP1, CSMD2, ACADL, NBPF10, AOC3, CYB561A3, CCKBR, CYC1, F13A1,
MYBPC3, PTCHD1, ZFYVE16, ADGRB1, PDE4D, YBX1, RUNX1T1, OR6M1, OR5T3, CP, NCOR2, SF3B6, HTT, SRRT, BBOX1, SLFN11, ENOSF1, NAA80, EIF2AK3, SEZ6L, DLG1, COL1A2, ARID4A, GOLGA8G, TNXB,
EYA4, BCKDHA, UQCC1, ADAMTSL2, MYOM2, MTCH2, SPTA1, HSD17B4, PHGDH, ADAMTS19, AP5Z1, RLN3, LLGL1, NEB, TP53, TMEM150B, RNPEP, SPINK9, MCTP1, ACER3, USP37, LLPH, PYROXD1, WDR49, ZMYM3,
FAT3, COQ5, EIF2AK2, PPEF2, XIRP2, TARBP1, IFT140, PNKP, SELP, ZNF714, IMPDH2, MAP3K11, HIP1, KRT8, CREBBP, VEZT, PROK2, WDR93, SETX, RBM20, OR2T2, CD300E, OSBPL3, ADGRB3, DEFA3,
FOXK2, SNTG2, GDF9, POLQ, ADAM17, JCAD, GPRASP2, RABL6, RESP18, KLHL25, KCNMA1, TBK1, SEMA3D, GPI, SNRPG, RBM39, PRKDC, ALS2, PARD6A, JAK1, CDH20, KRAS, STRN3, GPR26, LPIN1,
PPP5C, RIC3, PKHD1L1, PTPRM, ZNF812P, SYNE2, OTX2, MYO16, GRIA2, ELMO1, ADRB1, BUB1, DENND1B, JAKMIP1, FRG2C, ADAMTSL3, KIF20B, GPN3, NPR2, USP6, GIT2, SATB1, RHPN1, GPT, NLGN1,
GCNT2, NDUFS1, OR4C15, TOGARAM2, MECOM, TBX5, HHIP, TLR8, STARD13, REXO4, SCYL1, AQP8, XPC, ZMIZ1, CEBPZ, IL12RB1, OTUD1, GATA6, MAP1A, EBAG9, CYP4F2, TRPV6, TRRAP, KIAA1671, ZZZ3,
CDH2, UBAP2L, CCDC38, PSTPIP1, LAMB4, HEATR5B, DLL1, MGAT4C, NBEAL2, ZDBF2, UGDH, TSPYL5, SLC39A10, DDX43, KDM3A, NPIPB15, IFI44L, SCARB1, BST2, YARS2, KATNB1, ZDHHC1, MME, AGBL5, LENG8,
SLC25A22, ABCC6, ARMCX2, SLC6A16, TEP1, CDC42BPA, ERV3-1, NME8, NOXA1, PLEKHG2, PRKN, CCDC7, FGF12, VPS18, PLEKHM3, CYP4B1, CSMD3, ST18, CDH7, KCNS3, OSR2, TLR2, CDH23, TMEM171, SOX17,
EXPH5, RFTN2, SERGEF, TLE1, MERTK, GREB1, FGF22, TTN, SEMA3G, PFKL, CEP192, LRIF1, OR4D9, CUBN, FRMPD3, CHL1, ZNF100, ARID3A, IGFL1, FOXK1, APOBEC3B, RYR2, RECK, PSG11, PDCD2,
PSAP, DNMT1, ZBTB26, ZSCAN23, SPTBN5, MED11, PLEKHG7, ZCWPW1, ZFR, HRNR, ZNF831, ADGRD2, MAP3K9, PAICS
